Organism: Drosophila melanogaster
Source: FlyEnrichr library GO Biological Process 2018
Set type: genes annotated to a Gene Ontology biological process

Genes (140):
- ab (abrupt)
- abd-A (abdominal A)
- ac (achaete)
- Acf (ATP-dependent chromatin assembly factor large subunit)
- Ada2b (transcriptional Adaptor 2b)
- Art1 (Arginine methyltransferase 1)
- Art2 (Arginine methyltransferase 2)
- Art3 (Arginine methyltransferase 3)
- Art4 (Arginine methyltransferase 4)
- Art6 (Arginine methyltransferase 6)
- Art7 (Arginine methyltransferase 7)
- Art8 (Arginine methyltransferase 8)
- Art9 (Arginine methyltransferase 9)
- ash1 (absent, small, or homeotic discs 1)
- Awh (Arrowhead)
- bab1 (bric a brac 1)
- bab2 (bric a brac 2)
- bcd (bicoid)
- bi (bifid)
- BigH1 (Histone H1 variant BigH1)
- Brca2 (BRCA2, DNA repair associated)
- bsh (brain-specific homeobox)
- Cf2 (Chorion factor 2)
- cg (combgap)
- CG10147 (uncharacterized protein)
- CG10274 (uncharacterized protein)
- CG10959 (uncharacterized protein)
- CG11902 (uncharacterized protein)
- CG11906 (uncharacterized protein)
- CG12219 (uncharacterized protein)
- CG12942 (uncharacterized protein)
- CG13204 (uncharacterized protein)
- CG14667 (uncharacterized protein)
- CG15073 (uncharacterized protein)
- CG17328 (uncharacterized protein)
- CG17359 (uncharacterized protein)
- CG17801 (uncharacterized protein)
- CG17803 (uncharacterized protein)
- CG17806 (uncharacterized protein)
- CG1792 (uncharacterized protein)
- CG18476 (uncharacterized protein)
- CG2202 (uncharacterized protein)
- CG2889 (uncharacterized protein)
- CG30431 (uncharacterized protein)
- CG31365 (uncharacterized protein)
- CG31441 (uncharacterized protein)
- CG31627 (uncharacterized protein)
- CG32152 (uncharacterized protein)
- CG4282 (uncharacterized protein)
- CG4707 (uncharacterized protein)
- CG4730 (uncharacterized protein)
- CG4820 (uncharacterized protein)
- CG4854 (uncharacterized protein)
- CG5815 (uncharacterized protein)
- CG6813 (uncharacterized protein)
- CG8319 (uncharacterized protein)
- chm (chameau)
- chn (charlatan)
- ci (cubitus interruptus)
- cic (capicua)
- Cph (Chronophage)
- ct (cut)
- Ctr9 (Ctr9)
- cwo (clockwork orange)
- D (Dichaete)
- D19A (D19A)
- D19B (D19B)
- dl (dorsal)
- Dr (Drop)
- Dsp1 (Dorsal switch protein 1)
- dve (defective proventriculus)
- eg (eagle)
- ftz-f1 (ftz transcription factor 1)
- gl (glass)
- gro (groucho)
- ham (hamlet)
- Hand (hand)
- hay (haywire)
- Hinfp (Histone H4 transcription factor)
- HmgD (High mobility group protein D)
- HmgZ (HMG protein Z)
- hng3 (hinge3)
- Hr4 (Hormone receptor 4)
- idc (identity crisis)
- jub (Ajuba LIM protein)
- Kdm3 (Lysine demethylase 3)
- ken (ken and barbie)
- kibra (kibra)
- kipf (kipferl)
- Kr-h1 (Kruppel homolog 1)
- lilli (lilliputian)
- lola (longitudinals lacking)
- M1BP (Motif 1 Binding Protein)
- Mlf (Myelodysplasia/myeloid leukemia factor)
- Mnt (Mnt)
- Mondo (mondo)
- Mgtor (Megator)
- mute (muscle wasted)
- Myc (Myc)
- Nap1 (Nucleosome assembly protein 1)
- Nipped-A (Nipped-A)
- Nipped-B (Nipped-B)
- Nnk (Nicknack)
- nom (numerous disordered muscles)
- nonA (no on or off transient A)
- nonA-l (nonA-like)
- not (non-stop)
- Oli (Olig family)
- pan (pangolin)
- Parp1 (Poly-(ADP-ribose) polymerase 1)
- Pc (Polycomb)
- pdm2 (POU domain protein 2)
- pita (pita)
- prd (paired)
- ranshi (ranshi)
- Rfx (Rfx)
- Rga (Regena)
- rgr (regular)
- salm (spalt major)
- salr (spalt-related)
- Sap30 (SIN3-associated polypeptide 30)
- sc (scute)
- Sgf11 (SAGA associated factor 11kDa)
- sim (single-minded)
- sima (similar)
- Sirt1 (Sirtuin 1)
- Sox14 (Sox box protein 14)
- Sox15 (Sox box protein 15)
- Sox21a (Sox21a)
- Sox21b (Sox21b)
- SoxN (SoxNeuro)
- Su(var)205 (Suppressor of variegation 205)
- Su(z)12 (Su(z)12)
- tgo (tango)
- Topors (Topoisomerase I-interacting protein)
- tx (taxi)
- unpg (unplugged)
- woc (without children)
- Zaf1 (ZAD and Architectural Function 1)
- ZIPIC (Zinc-finger protein interacting with CP190)

Gene list: regulation of nucleic acid-templated transcription (GO:1903506)
